Organism: Mus musculus
Source: Gene Ontology annotations
Aspect: biological process
Evidence codes: IBA biological aspect of ancestor; IEA electronic annotation; IGI genetic interaction; IMP mutant phenotype; ISO sequence orthology; ISS sequence or structural similarity; TAS traceable author statement

Genes annotated directly (14):
- Pirb (paired Ig-like receptor B): involved in, IGI with ComplexPortal:CPX-1134 (occurs in hippocampal formation) PMID:24052308
- Nlgn3 (neuroligin 3): involved in, IMP (occurs in CA1 field of hippocampus) PMID:21808020
- Nsg1 (neuron specific gene family member 1): involved in, ISS; ISO; IEA
- Gsk3b (glycogen synthase kinase 3 beta): involved in, IMP PMID:28556462
- Ncstn (nicastrin): acts upstream of or within, IMP PMID:24889619
- Paip2 (polyadenylate-binding protein-interacting protein 2): acts upstream of or within, IMP (regulates long-term synaptic potentiation) PMID:23622065
- Ythdf1 (YTH N6-methyladenosine RNA binding protein 1): involved in, IMP PMID:30401835
- Pak1 (p21 (RAC1) activated kinase 1): acts upstream of or within, IGI with Nf1 PMID:25242307
- Cyp46a1 (cytochrome P450, family 46, subfamily a, polypeptide 1): involved in, IMP PMID:16505352
- Shank3 (SH3 and multiple ankyrin repeat domains 3): involved in, IMP PMID:21558424
- Rab3a (RAB3A, member RAS oncogene family): involved in, TAS PMID:15217342
- Ager (advanced glycosylation end product-specific receptor): involved in, IMP (occurs in cortical layer II; occurs in cortical layer III) PMID:19221410
- Arc (activity regulated cytoskeletal-associated protein): involved in, IMP PMID:31151856; ISS; IBA; ISO
- Nf1 (neurofibromin 1): acts upstream of or within, IGI with Pak1 PMID:25242307

Further genes annotated to more specific terms (42):
Drd2 Prnp Adora2a Chrna7 Ptpn5 Adora1 Nos1 Nptn Akap5 Adrb1 Zdhhc2 Ptn Apoe Abl1 Shisa7 Sqstm1 Ephb2 Creb1 Adcy8 Fam107a Slc18a3 App 2510002D24Rik Drd1 Crtc1
Eif2ak4 Igsf11 Adcy1 Epha4 Fxr1 Fmr1 Ppp1r9a Mme Prkar1b Tyrobp Lgmn Cx3cr1 Pde9a Stau1 Nrgn Reln Cpeb3

GO term: regulation of long-term synaptic potentiation
Any process that modulates the frequency, rate or extent of long-term synaptic potentiation.
Identifier: GO:1900271
Parent terms: is a regulation of synaptic plasticity
Regulates: regulates long-term synaptic potentiation
Child terms with annotated genes: negative regulation of long-term synaptic potentiation (14); positive regulation of long-term synaptic potentiation (31)
